Neonatal diabetes mellitus
Homo sapiens, DisGeNET, all sources

UMLS: C0158981
Class: Disease or Syndrome

Score 0.3 or more (25):
- ABCC8 (ATP binding cassette subfamily C member 8)
- INS (insulin)
- KCNJ11 (potassium inwardly rectifying channel subfamily J member 11)
- GCK (glucokinase)
- GLIS3 (GLIS family zinc finger 3)
- EIF2AK3 (eukaryotic translation initiation factor 2 alpha kinase 3)
- GATA6 (GATA binding protein 6)
- PDX1 (pancreatic and duodenal homeobox 1)
- RFX6 (regulatory factor X6)
- ZFP57 (ZFP57 zinc finger protein)
- MNX1 (motor neuron and pancreas homeobox 1)
- NEUROD1 (neuronal differentiation 1)
- SLC2A2 (solute carrier family 2 member 2)
- NEUROG3 (neurogenin 3)
- STAT3 (signal transducer and activator of transcription 3)
- HNF1B (HNF1 homeobox B)
- FOXP3 (forkhead box P3)
- PTF1A (pancreas associated transcription factor 1a)
- GATA4 (GATA binding protein 4)
- NKX2-2 (NK2 homeobox 2)
- SLC19A2 (solute carrier family 19 member 2)
- IER3IP1 (immediate early response 3 interacting protein 1)
- IL2RA (interleukin 2 receptor subunit alpha)
- INSR (insulin receptor)
- AGPAT2 (1-acylglycerol-3-phosphate O-acyltransferase 2)

Score 0.1 to 0.3 (1):
INS-IGF2

Score below 0.1, mostly text-mined (16):
HNF4A HNF1A ASAH1 BCL2A1 FOXM1 GCG HLA-DRB1 PAX4 PLAGL1 POMC SOX3 PDHX KLF11 PHPT1 GLIS2 ZACN
